myometrial
Homo sapiens, Harmonizome dataset GeneRIF Biological Term Annotations

Set type: biological term
Association: gene-biological term associations from literature-supported statements describing functions of genes
Measurement: association by literature curation

Genes (95):
- ABCC8 (ATP binding cassette subfamily C member 8)
- ABCC9 (ATP binding cassette subfamily C member 9)
- ADRB3 (adrenoceptor beta 3)
- ALDH1A1 (aldehyde dehydrogenase 1 family member A1)
- AR (androgen receptor)
- ARID1A (AT-rich interaction domain 1A)
- CACNA1G (calcium voltage-gated channel subunit alpha1 G)
- CALR (calreticulin)
- CAV1 (caveolin 1)
- CAV2 (caveolin 2)
- CHEK2 (checkpoint kinase 2)
- CNR1 (cannabinoid receptor 1)
- CNR2 (cannabinoid receptor 2)
- CRABP2 (cellular retinoic acid binding protein 2)
- CRCP (CGRP receptor component)
- CRH (corticotropin releasing hormone)
- CRHR2 (corticotropin releasing hormone receptor 2)
- CRYAB (crystallin alpha B)
- EDN1 (endothelin 1)
- EGF (epidermal growth factor)
- EPOR (erythropoietin receptor)
- ESR1 (estrogen receptor 1)
- ETV5 (ETS variant transcription factor 5)
- FGF2 (fibroblast growth factor 2)
- FOXP1 (forkhead box P1)
- GJA1 (gap junction protein alpha 1)
- GNAS (GNAS complex locus)
- GRK2 (G protein-coupled receptor kinase 2)
- GRK6 (G protein-coupled receptor kinase 6)
- HAS1 (hyaluronan synthase 1)
- HIF1A (hypoxia inducible factor 1 subunit alpha)
- HMGA2 (high mobility group AT-hook 2)
- HRH1 (histamine receptor H1)
- HSPB1 (heat shock protein family B (small) member 1)
- HSPB6 (heat shock protein family B (small) member 6)
- IFI27 (interferon alpha inducible protein 27)
- IL1B (interleukin 1 beta)
- KCNJ11 (potassium inwardly rectifying channel subfamily J member 11)
- KCNJ8 (potassium inwardly rectifying channel subfamily J member 8)
- KCNMA1 (potassium calcium-activated channel subfamily M alpha 1)
- KRT19 (keratin 19)
- MAFF (MAF bZIP transcription factor F)
- MIR199A1 (microRNA 199a-1)
- MIR199A2 (microRNA 199a-2)
- MIR214 (microRNA 214)
- MKI67 (marker of proliferation Ki-67)
- MMP2 (matrix metallopeptidase 2)
- MTNR1A (melatonin receptor 1A)
- MTNR1B (melatonin receptor 1B)
- NEWENTRY
- NFATC1 (nuclear factor of activated T cells 1)
- NFKB1 (nuclear factor kappa B subunit 1)
- NME1 (NME/NM23 nucleoside diphosphate kinase 1)
- NTRK1 (neurotrophic receptor tyrosine kinase 1)
- NUP88 (nucleoporin 88)
- OCLN (occludin)
- OXT (oxytocin/neurophysin I prepropeptide)
- OXTR (oxytocin receptor)
- PGR (progesterone receptor)
- PIK3CA (phosphatidylinositol-4,5-bisphosphate 3-kinase catalytic subunit alpha)
- PLCB3 (phospholipase C beta 3)
- PRKACA (protein kinase cAMP-activated catalytic subunit alpha)
- PRKAR2A (protein kinase cAMP-dependent type II regulatory subunit alpha)
- PRKCA (protein kinase C alpha)
- PRKCB (protein kinase C beta)
- PRKCZ (protein kinase C zeta)
- PTGER1 (prostaglandin E receptor 1)
- PTGFR (prostaglandin F receptor)
- PTGIS (prostaglandin I2 synthase)
- PTGS2 (prostaglandin-endoperoxide synthase 2)
- RBP1 (retinol binding protein 1)
- RELA (RELA proto-oncogene, NF-kB subunit)
- RLN2 (relaxin 2)
- ROCK1 (Rho associated coiled-coil containing protein kinase 1)
- ROCK2 (Rho associated coiled-coil containing protein kinase 2)
- SDC3 (syndecan 3)
- SFN (stratifin)
- SFPQ (splicing factor proline and glutamine rich)
- SFTPA1 (surfactant protein A1)
- SLIT3 (slit guidance ligand 3)
- SMARCE1 (SWI/SNF related BAF chromatin remodeling complex subunit E1)
- TERT (telomerase reverse transcriptase)
- TGFB1 (transforming growth factor beta 1)
- TGFB3 (transforming growth factor beta 3)
- TGIF1 (TGFB induced factor homeobox 1)
- THBD (thrombomodulin)
- TNF (tumor necrosis factor)
- TNFRSF1B (TNF receptor superfamily member 1B)
- TNFSF10 (TNF superfamily member 10)
- TRIM25 (tripartite motif containing 25)
- TRPC6 (transient receptor potential cation channel subfamily C member 6)
- UCN2 (urocortin 2)
- WNT11 (Wnt family member 11)
- WNT16 (Wnt family member 16)
- ZBTB16 (zinc finger and BTB domain containing 16)
